Organism: Homo sapiens
Source: Probes & Drugs

Targets (8):
- CYP2B6 (cytochrome P450 family 2 subfamily B member 6): biochemical pActivity 5.01
- CYP2C19 (cytochrome P450 family 2 subfamily C member 19): biochemical pActivity 4.55
- CYP2C8 (cytochrome P450 family 2 subfamily C member 8): biochemical pActivity 6.0
- CYP2C9 (cytochrome P450 family 2 subfamily C member 9): biochemical pActivity 5.0
- SCN2A (sodium voltage-gated channel alpha subunit 2): biochemical pActivity 4.8; cellular pActivity 4.8
- SCN4A (sodium voltage-gated channel alpha subunit 4): biochemical pActivity 5.32; cellular pActivity 5.32
- SCN5A (sodium voltage-gated channel alpha subunit 5): biochemical pActivity 4.72; cellular pActivity 4.73
- SCN9A (sodium voltage-gated channel alpha subunit 9): biochemical pActivity 7.04; cellular pActivity 7.04

Compound: PD191958
